# Coldness

Organism: Homo sapiens
Source: Human Phenotype Ontology gene annotations

Relative coldness of a body part to palpitation, often acccompanied by feelings of coldness.

Genes with this phenotype in their diseases (8):
- SLC26A4 (solute carrier family 26 member 4): Athyreosis (ORPHA:95713, frequent)
- TSHR (thyroid stimulating hormone receptor): Athyreosis (ORPHA:95713, frequent)
- MECP2 (methyl-CpG binding protein 2): Rett syndrome (ORPHA:778, frequent)
- NKX2-5 (NK2 homeobox 5): Athyreosis (ORPHA:95713, frequent)
- CDKL5 (cyclin dependent kinase like 5): CDKL5-deficiency disorder (ORPHA:505652, frequent)
- PAX8 (paired box 8): Athyreosis (ORPHA:95713, frequent)
- NKX2-1 (NK2 homeobox 1): Athyreosis (ORPHA:95713, frequent)
- FOXE1 (forkhead box E1): Athyreosis (ORPHA:95713, frequent)

Identifier: HP:0033850
Synonyms: Cold skin temperature; Cool skin; Cool skin temperature; Coolness to palpation
Parent terms: is a Constitutional symptom
